ZNF837 (zinc finger protein 837)
Homo sapiens, ChEA3 tissue library, colon

Content: genes co-expressed with the factor in samples of this tissue

Co-expressed genes (300):
NFKBIL1 PMS2P10 WBP1LP2 TMEM160 FBXL15 RPL23AP69 AP000357.4 BTF3P10 NR2C2AP AC009362.2 BCAT2 AC019050.1 H2BP6 CEMP1 MTFP1 RANGRF SCAND1 SSNA1 MRPS12 RANP1 RP4-791C19.1 PSPC1P2 TMED10P2 RP11-12D5.5 RPL18A
MRPL28 EPX SURF2 PPIAL4D NSUN5 SIVA1 POP7 RP11-366M4.2 RPL18 NME3 OR7E29P WFIKKN1 PAXX RPSAP55 ALKBH4 TRAV3 TYSND1 RP1-249H1.3 ACTN4P1 RPL31P7 RP11-166B14.1 RP11-398J16.1 PIAS4 CTD-2290P7.1 RP5-1132H15.2
RPS7P9 AC019129.1 S100A11P2 AC004938.5 RP11-709P2.1 TBCAP1 FKBP1AP3 RPL7P2 AC108039.3 YBEY MRRFP1 CABCOCO1 LRRC45 SLC25A6P4 GLTPP1 RP11-552E4.5 RP11-335F8.2 AC011753.6 RP11-344N17.12 PDCL3P1 MTCO2P27 MRPL41 GAPDHP36 RPL35P8 HEXIM2
ALG1L10P ENSAP3 RP11-92C4.4 ZNF581 NUTF2P4 RP11-395C3.1 MACROD1 RP11-812E19.10 RPS5 RP11-112N19.1 KDF1 MBD3 RP11-529J17.3 VDAC1P3 PRR22 RPL12P23 YPEL5P3 RP11-671E7.1 CTD-2571L23.9 APRT ZNF787 RPS9 SUMO2P10 AKR1C6P RP11-736I10.2
RP11-348H3.2 KRABD5P1 RP11-395A23.1 HNRNPA1P23 RP11-169K17.2 OR7E15P MZT2B ZNF784 PHB1P18 AC007618.3 ERI3 YWHAZP7 MTND2P8 PTPN2P2 RP11-543P15.1 MRPS26 WDR25 ZNF524 BGLAP SPDYE4 RNPS1P1 RPS19 RP11-14C10.2 CLPP HMGN1P28
BBLN NTN5 RP11-344H11.5 MTND2P13 NUDT14 BRAT1 GPR137 DHPS NIFKP2 SMARCE1P2 AURKAIP1 EEFSEC LRRC61 RP11-641C17.1 AKR1C5P IGHV3OR16-7 SLC5A2 PIGQ ENPP5 BX255923.2 ZNF428 RAB11AP1 XXBAC-BCX105D18.9 NDUFA13 FERP1
RPL35P6 RPL35AP3 RPP21 SIRT3 RP11-430C1.2 TRBV12-3 BCLAF1P2 GCHFR SLX9 PAFAH1B3 TRAV4 UBL7 MEPCE MTND5P16 RNF208 NPM1P9 MRPL38 MRPS34 RP11-274J2.1 EXOSC7 IFTAP PPP4C AP2S1 RPSA RHBDD3
FIBP MDH2 THOP1 RPSAP13 GADD45GIP1 ECI1 DGCR6L LRFN4 MTCYBP12 PRH1 SAC3D1 NOC4L TRMT61A SARS2 TSR3 TEDC1 ENO1P4 TBL3 LRRC9 TMEM147 INAFM1 MYO5BP1 TMEM101 RP1-121G13.3 MRPL35P4
SPOUT1 CTC-260F20.3 POLR2J RPS23P1 RP11-549L6.2 NDUFA11 RP11-383G6.4 RPS7P4 RPL19P20 PDCL3P7 CDH24 P2RY11 POLD2 RP11-182N22.7 RFXANK CDC34 TRAV12-3 PPP1R35 TUBB8P9 MCAT TREX2 EIF3G SLC25A10 CNTROB ZNF446
POLD1 PTDSS2 TMUB1 TMED1 MZT2A BCKDK EXOSC4 RP11-379K17.9 NUDT1 ASIC3 RP9 LAMTOR4 KLHDC3 CTU1 MRPS18B CCS PAK6 C1orf159 THOC6 TALDO1 F12 AC015688.3 IRF2BP1 NAA10 TAF6
FAM86JP PGLS RAET1G TMEM203 MIIP SIRT4 RP11-346D6.4 KAT5 PELP1 HNRNPA1P47 CTC-457E21.5 RP11-267M23.6 RRP1 RP11-69L16.3 RP11-794C22.2 PEX10 DOC2GP ABCF3 FBL PIMREG TRMT61B NMRAL1 COPS3 PDRG1 UBE2J2
UFSP1 TMEM223 ACD TNMD TIMM29 HOXB7 ZNHIT2 ATP6V0E2 FDX2 CNN2P4 TKT RPLP1 BMP8A ARF5 MRPL54 POU5F1P4 HMGB1P10 TRAF2 KATNB1 RP11-577H5.5 DNLZ TOP3BP1 LAGE3 HDHD5 FRMD8
